Organism: Sus scrofa
Source: Gene Ontology annotations
Aspect: biological process
Evidence codes: IBA biological aspect of ancestor; IEA electronic annotation

Genes annotated directly (2):
- SLC25A33 (solute carrier family 25 member 33): involved in, IBA; IEA
- SLC25A36 (solute carrier family 25 member 36): involved in, IBA; IEA

GO term: pyrimidine nucleotide import into mitochondrion
The process in which a pyrimidine nucleotide is transported across the mitochondrial inner membrane, into the mitochondrial matrix.
Identifier: GO:1990519
Synonyms: mitochondrial pyrimidine nucleotide import
Parent terms: is a pyrimidine nucleotide transport; is a pyrimidine-containing compound transmembrane transport; is a nucleotide transmembrane transport
